Organism: Homo sapiens
Source: miEAA, NPInter mature

microRNAs (4):
hsa-miR-3180-3p hsa-miR-570-3p hsa-miR-548d-3p hsa-miR-495-3p

microRNA set: ARHGAP27
